Gene list: plp
Species: Homo sapiens
Database: Harmonizome dataset GeneRIF Biological Term Annotations
Set type: biological term
Association: gene-biological term associations from literature-supported statements describing functions of genes
Measurement: association by literature curation

Genes (10):
- ABAT (4-aminobutyrate aminotransferase)
- CANX (calnexin)
- CBS (cystathionine beta-synthase)
- DDC (dopa decarboxylase)
- MAL2 (mal, T cell differentiation protein 2)
- MBP (myelin basic protein)
- MOBP (myelin associated oligodendrocyte basic protein)
- PDXP (pyridoxal phosphatase)
- PLP1 (proteolipid protein 1)
- PNPO (pyridoxamine 5'-phosphate oxidase)
